tams
Homo sapiens, Harmonizome dataset GeneRIF Biological Term Annotations

Set type: biological term
Association: gene-biological term associations from literature-supported statements describing functions of genes
Measurement: association by literature curation

Genes (18):
- BMI1 (BMI1 proto-oncogene, polycomb ring finger)
- BMP4 (bone morphogenetic protein 4)
- BMP7 (bone morphogenetic protein 7)
- CCL18 (C-C motif chemokine ligand 18)
- CDK2 (cyclin dependent kinase 2)
- CDK4 (cyclin dependent kinase 4)
- HIF1A (hypoxia inducible factor 1 subunit alpha)
- MIR30E (microRNA 30e)
- MSR1 (macrophage scavenger receptor 1)
- PITPNM3 (PITPNM family member 3)
- PROZ (protein Z, vitamin K dependent plasma glycoprotein)
- SIGLEC15 (sialic acid binding Ig like lectin 15)
- TGFB1 (transforming growth factor beta 1)
- TGFB2 (transforming growth factor beta 2)
- VASH1 (vasohibin 1)
- VASH2 (vasohibin 2)
- VEGFA (vascular endothelial growth factor A)
- VEGFC (vascular endothelial growth factor C)
